Term: gastric cancer cell
Species: Homo sapiens
Database: TISSUES (Jensen lab), knowledge channel; confidence from 1 to 5
Description: Gastric cancer is a cancer of the stomach.
Identifier: BTO:0000498
Child terms with annotated genes: gastric adenocarcinoma cell (26)
Aspect: BrendaTissueOBO

Genes annotated directly: confidence 4, UniProtKB-RC (41):
MARS1 PPP2R3C OSER1 TACC1 PTPN23 GALNT2 CASP9 CCN4 C14orf39 GEMIN8 FGFR2 ABHD2 DDX27 EMC3 TCF7L2 TERT GID8 EIF3K EPHB2 GLP1R DHX40 TC2N RHBDL2 PLAAT4 CTAG2
CD164 HDHD5 LDHA LGALS9 CTSB NENF TFF1 DUS2 GALNT6 PLXNB1 JMJD6 HERC6 LGALS4 TMTC1 PPA2 CD274
